UBE2H (Homo sapiens): relations recorded in curated interaction databases

UBE2H interacts with ANKRD17 (BioGRID) [PMID 35831314]; ANXA6 (BioGRID) [PMID 22863883]; ARMC8 (IntAct/BioGRID) [PMID 27173435, 29911972]; BRAP (IntAct/BioGRID) [PMID 19549727]; BYSL (IntAct/BioGRID) [PMID 25416956]; CBLC (IntAct/BioGRID) [PMID 19549727]; CD99 (BIND/BioGRID/HPRD) [PMID 15388255]; CDK2 (BioGRID) [PMID 28162934]; COPS5 (IntAct) [PMID 19549727]; CT45A5 (BioGRID) [PMID 33961781]; DHPS (IntAct) [PMID 19549727]; DNM1L (IntAct) [PMID 19549727]; DTX3 (IntAct/BioGRID) [PMID 19549727]; DTX3L (IntAct/BioGRID) [PMID 19549727]; DZIP3 (IntAct/BioGRID) [PMID 19549727]; EFTUD2 (BioGRID) [PMID 28515276]; ELAVL1 (BioGRID) [PMID 19322201]; EPS15 (BioGRID) [PMID 17588522]; FHOD1 (IntAct) [PMID 19549727]; GID4 (BioGRID) [PMID 33905682]; GNB2 (IntAct) [PMID 32814053]; GOLGA2 (IntAct/BioGRID) [PMID 27107012]; GOT1 (BioGRID) [PMID 22863883]; H2AC18 (HPRD) [PMID 8543049]; H2AC19 (HPRD) [PMID 8543049].
UBE2H interacts with H2AC20 (BioGRID) [PMID 8543049]; H2BC14 (BioGRID) [PMID 35831314]; HBP1 (BioGRID) [PMID 29911972]; HDAC2 (BioGRID) [PMID 22493095]; HDAC6 (BioGRID) [PMID 17588522]; HERC5 (BioGRID) [PMID 35671810]; HNRNPL (BioGRID) [PMID 28611215]; HTT (IntAct) [PMID 32814053]; IDH1 (BioGRID) [PMID 22863883]; IFT81 (BioGRID) [PMID 35831314]; JADE1 (BioGRID) [PMID 18806787]; LACTB2 (BioGRID) [PMID 22939629]; LNX2 (IntAct/BioGRID) [PMID 27107012]; LRSAM1 (IntAct/BioGRID) [PMID 19549727]; MAEA (BioGRID) [PMID 29911972]; MAGEA2 (IntAct) [PMID 20864041]; MAGEA2B (IntAct) [PMID 20864041]; MAGEC2 (IntAct) [PMID 20864041]; MARCHF1 (BioGRID) [PMID 14722266]; MARCHF10 (IntAct/BioGRID) [PMID 19549727]; MARCHF2 (BioGRID/HPRD) [PMID 14722266]; MARCHF4 (BioGRID) [PMID 14722266]; MARCHF8 (BioGRID) [PMID 14722266, 30759391]; MAST1 (IntAct/BioGRID) [PMID 32707033]; MDM2 (BioGRID) [PMID 35524581].
UBE2H interacts with MKRN3 (IntAct/BioGRID) [PMID 19549727]; MRPL38 (IntAct) [PMID 19549727]; MTAP (BioGRID) [PMID 22863883]; NEURL1 (IntAct/BioGRID) [PMID 19690564]; NEURL2 (BioGRID) [PMID 33979606]; NHLRC1 (IntAct/BioGRID) [PMID 15930137]; PIP4K2A (BioGRID) [PMID 33961781]; POLL (BioGRID) [PMID 17588522]; POLM (BioGRID) [PMID 17588522]; PRDX1 (BioGRID) [PMID 22939629]; PRDX2 (BioGRID) [PMID 22939629]; PRKN (BioGRID) [PMID 24647965]; PSME3 (IntAct/BioGRID) [PMID 27107012]; PTK2 (BioGRID) [PMID 24344130]; RAG1 (BioGRID) [PMID 19118899, 21256161]; RELA (BioGRID) [PMID 14690596]; RMND5B (IntAct/BioGRID) [PMID 27173435]; RNF10 (IntAct/BioGRID) [PMID 19549727]; RNF103 (IntAct/BioGRID) [PMID 19690564]; RNF113B (IntAct/BioGRID) [PMID 19549727]; RNF114 (IntAct/BioGRID) [PMID 19549727]; RNF128 (BioGRID) [PMID 12705856]; RNF133 (IntAct/BioGRID) [PMID 19549727]; RNF139 (IntAct/BioGRID) [PMID 19549727]; RNF144A (IntAct/BioGRID) [PMID 19549727].
UBE2H interacts with RNF146 (IntAct/BioGRID) [PMID 19549727]; RNF166 (IntAct/BioGRID) [PMID 19549727]; RNF185 (IntAct/BioGRID) [PMID 19549727]; RNF186 (IntAct/BioGRID) [PMID 19690564, 33280498]; RNF2 (IntAct/BioGRID) [PMID 19549727]; RNF216 (BioGRID) [PMID 15107846]; RNF34 (IntAct/BioGRID) [PMID 19549727]; RNF38 (IntAct/BioGRID) [PMID 19549727]; RNF4 (IntAct/BioGRID) [PMID 19549727]; RNF6 (IntAct/BioGRID) [PMID 19549727]; SEC23IP (BioGRID) [PMID 22939629]; SSU72 (BioGRID) [PMID 22939629]; STAM2 (BioGRID) [PMID 17588522]; STUB1 (BioGRID) [PMID 36027913]; THOP1 (BioGRID) [PMID 22939629]; TLE5 (IntAct/BioGRID) [PMID 27107012]; TP53 (IntAct) [PMID 20864041]; TRAIP (IntAct/BioGRID) [PMID 19549727]; TRIM17 (IntAct/BioGRID) [PMID 19549727]; TRIM2 (IntAct/BioGRID) [PMID 19549727]; TRIM21 (BioGRID) [PMID 16472766]; TRIM23 (IntAct/BioGRID) [PMID 19549727]; TRIM27 (IntAct/BioGRID) [PMID 19549727]; TRIM28 (IntAct/BioGRID) [PMID 20864041]; TRIM36 (IntAct/BioGRID) [PMID 19549727].
UBE2H interacts with TRIM37 (IntAct/BioGRID) [PMID 19549727]; TRIM5 (IntAct/BioGRID) [PMID 19549727]; TRIM56 (IntAct/BioGRID) [PMID 19690564]; TRIM67 (BioGRID) [PMID 36215168]; TRIM69 (BioGRID) [PMID 23131556]; TRIM72 (BioGRID) [PMID 23965929, 27810898, 35711363]; TXNDC17 (BioGRID) [PMID 22939629]; TXNL1 (BioGRID) [PMID 22939629]; UBA1 (IntAct/BioGRID) [PMID 15930137, 17597759, 20864041, 27425610, 30097011]; UBA3 (BioGRID) [PMID 22939629]; UBAP2L (BioGRID) [PMID 22939629]; UBASH3B (BioGRID) [PMID 17588522]; UBC (BioGRID) [PMID 27182664]; UBOX5 (IntAct/BioGRID) [PMID 19549727]; UBR2 (BioGRID) [PMID 22616001]; UBR3 (BioGRID) [PMID 21933813]; UFC1 (BioGRID) [PMID 22939629]; USP5 (BioGRID) [PMID 22939629]; WDR26 (IntAct/BioGRID) [PMID 27173435, 29911972]; ZBTB17 (IntAct) [PMID 19549727].